SMC loading complex
Dictyostelium discoideum, Gene Ontology annotations

A protein complex required for the loading of a structural maintenance of chromosome (SMC) complex, such as cohesin, condensin or SMC5/SMC6, onto DNA. Appears to be eukaryotically conserved.

Identifier: GO:0032116
Parent terms: is a nuclear protein-containing complex
Child terms with annotated genes: Scc2-Scc4 cohesin loading complex (3)
Aspect: cellular component
Evidence codes: ISS sequence or structural similarity

Genes annotated directly (1):
- DDB_G0283099 (HEAT repeat-containing protein): part of, ISS

Further genes annotated to more specific terms (2):
DDB_G0274275, DDB_G0282689
